Organism: Homo sapiens
Source: KEA3, PhosphoSitePlus 2021 library
Content: substrates from PhosphoSitePlus

Substrates (1):
DAXX

Kinase: HIPK3 (homeodomain interacting protein kinase 3)
